Phenotype: increased pheochromocytoma incidence
Species: Rattus norvegicus
Database: Rat Genome Database, Mammalian Phenotype annotations
Description: greater than the expected number of a benign neoplasm derived from adrenal medullary cells, occurring in a specific population in a given time period; usually associated with hypertension
Identifier: MP:0002050
Synonyms: increased phaeochromocytoma incidence
Parent terms: is a increased adrenal gland tumor incidence

Genes whose perturbation gives this phenotype (1):
- Cdkn1b (cyclin-dependent kinase inhibitor 1B): PMID:12036912
